NAD+ synthase (glutamine-hydrolyzing) activity
Sus scrofa, Gene Ontology annotations

Catalysis of the reaction: deamido-NAD+ + L-glutamine + ATP + H2O = L-glutamate + AMP + diphosphate + NAD+ + H+.

Identifier: GO:0003952
Synonyms: NAD synthase (glutamine-hydrolyzing) activity
Parent terms: is a carbon-nitrogen ligase activity, with glutamine as amido-N-donor
Aspect: molecular function
Evidence codes: IBA biological aspect of ancestor; IEA electronic annotation

Genes annotated directly (1):
- NADSYN1 (NAD synthetase 1): enables, IEA; IBA
